larval muscle system (part 3 of 3)
Drosophila melanogaster, Alliance of Genome Resources curated wild-type expression

Muscle system of the larva.

Identifier: FBbt:00000462
Synonyms: embryonic/larval muscle system
Parent terms: is a muscle system; part of larva
Child terms with annotated genes: larval muscle cell (954); larval somatic muscle (803)
Further genes annotated only to more specific terms: 408

Genes expressed here, continued:
- nclb: (embryonic stage 14, RNA in situ); (embryonic stage 13, RNA in situ); 2 more
- ND-13B: (embryonic stage 14, RNA in situ); (embryonic stage 16, RNA in situ); 2 more
- ND-15: (embryonic stage 14, RNA in situ); (embryonic stage 16, RNA in situ); 2 more
- ND-18: (embryonic stage 16, RNA in situ); (embryonic stage 13, RNA in situ); 2 more
- ND-19 (NADH dehydrogenase (ubiquinone) 19 kDa subunit): (embryonic stage 16, RNA in situ); (embryonic stage 13, RNA in situ); 2 more
- ND-20: (embryonic stage 13, RNA in situ); (embryonic stage 15, RNA in situ); 2 more
- ND-23: (embryonic stage 16, RNA in situ); (embryonic stage 14, RNA in situ); 2 more
- ND-30: (embryonic stage 15, RNA in situ); (embryonic stage 16, RNA in situ); 2 more
- ND-39: (embryonic stage 15, RNA in situ); (embryonic stage 13, RNA in situ); 2 more
- ND-42: (embryonic stage 16, RNA in situ); (embryonic stage 15, RNA in situ); 2 more
- ND-51: (embryonic stage 13, RNA in situ); (embryonic stage 14, RNA in situ); 2 more
- ND-75: (embryonic stage 15, RNA in situ); (embryonic stage 16, RNA in situ); 2 more
- ND-B14: (embryonic stage 16, RNA in situ); (embryonic stage 15, RNA in situ); 2 more
- ND-B14.5B: (embryonic stage 16, RNA in situ); (embryonic stage 14, RNA in situ); 2 more
- ND-B22: (embryonic stage 13, RNA in situ); (embryonic stage 15, RNA in situ); 2 more
- ND-SGDH: (embryonic stage 16, RNA in situ); (embryonic stage 15, RNA in situ); 2 more
- Ndg: (embryonic stage 15, RNA in situ); (embryonic stage 13, RNA in situ); 2 more
- Neb-cGP: (embryonic stage 15, RNA in situ); (embryonic stage 14, RNA in situ); 2 more
- NetA: (embryonic stage 15, RNA in situ); (embryonic stage 16, RNA in situ); 3 more
- NetB: (embryonic stage, immunohistochemistry) PMID:8780646
- Neurochondrin: (embryonic stage 15, RNA in situ); (embryonic stage 13, RNA in situ); 2 more
- NfI: (embryonic stage 13, RNA in situ); (embryonic stage 15, RNA in situ); 2 more
- Nhe2: (embryonic stage 14, RNA in situ); (embryonic stage 15, RNA in situ); 2 more
- NHP2: (embryonic stage 15, RNA in situ); (embryonic stage 13, RNA in situ); 2 more
- NimB1: (embryonic stage 13, RNA in situ); (embryonic stage 15, RNA in situ); 2 more
- Nin: (embryonic stage 15, RNA in situ); (embryonic stage 13, RNA in situ); 2 more
- Nle: (embryonic stage 16, RNA in situ); (embryonic stage 14, RNA in situ); 2 more
- Nmd3: (embryonic stage 14, RNA in situ); (embryonic stage 15, RNA in situ); 2 more
- Noa36 (Noa36): (embryonic stage 16, RNA in situ); (embryonic stage 15, RNA in situ); 2 more
- Noc1: (embryonic stage 15, RNA in situ); (embryonic stage 16, RNA in situ); 2 more
- Noc2: (embryonic stage 15, RNA in situ); (embryonic stage 14, RNA in situ); 2 more
- Noc3: (embryonic stage 14, RNA in situ); (embryonic stage 16, RNA in situ); 2 more
- Non3: (embryonic stage 14, RNA in situ); (embryonic stage 13, RNA in situ); 2 more
- Nop10: (embryonic stage 14, RNA in situ); (embryonic stage 15, RNA in situ); 2 more
- nop5: (embryonic stage 16, RNA in situ); (embryonic stage 13, RNA in situ); 2 more
- Nopp140: (embryonic stage 14, RNA in situ); (embryonic stage 15, RNA in situ); 2 more
- Nrg: (embryonic stage 15, immunohistochemistry) PMID:2805067; (embryonic stage 16, immunohistochemistry) PMID:2805067; 1 more
- nrm (neuromusculin): (embryonic stage 16, RNA in situ) PMID:8398154; (embryonic stage 17, RNA in situ) PMID:8398154; 2 more
- nrv1: (embryonic stage 17, in situ reporter) PMID:10452950
- Ns2: (embryonic stage 13, RNA in situ); (embryonic stage 15, RNA in situ); 2 more
- Ns3 (Nucleostemin 3): (embryonic stage 14, RNA in situ); (embryonic stage 13, RNA in situ); 2 more
- nst: (embryonic stage 14, RNA in situ); (embryonic stage 16, RNA in situ); 2 more
- Nsun5: (embryonic stage 14, RNA in situ); (embryonic stage 15, RNA in situ); 2 more
- NT1: (embryonic stage, RNA in situ) PMID:19018662
- Nt5c: (embryonic stage 14, RNA in situ); (embryonic stage 16, RNA in situ); 2 more
- Nup50: (embryonic stage 15, RNA in situ); (embryonic stage 14, RNA in situ); 2 more
- Nxt1: (embryonic stage 16, RNA in situ); (embryonic stage 15, RNA in situ); 2 more
- Opbp: (embryonic stage 13, RNA in situ); (embryonic stage 16, RNA in situ); 2 more
- orion: (embryonic stage 13, RNA in situ); (embryonic stage 15, RNA in situ); 2 more
- P32: (embryonic stage 15, RNA in situ); (embryonic stage 16, RNA in situ); 2 more
- p38b: (embryonic stage 15, RNA in situ); (embryonic stage 14, RNA in situ); 2 more
- p47: (embryonic stage 16, RNA in situ); (embryonic stage 13, RNA in situ); 2 more
- Past1: (embryonic stage 15, RNA in situ); (embryonic stage 13, RNA in situ); 2 more
- Pax: (embryonic stage 13, RNA in situ); (embryonic stage 17, RNA in situ) PMID:11520860; 4 more
- PDCD-5: (embryonic stage 13, RNA in situ); (embryonic stage 16, RNA in situ); 2 more
- Pde11: (embryonic stage 16, RNA in situ); (embryonic stage 15, RNA in situ); 2 more
- pdgy: (third instar larval stage, RT-PCR) PMID:22275878
- Pdhb: (embryonic stage 16, RNA in situ); (embryonic stage 15, RNA in situ); 2 more
- Pdp: (embryonic stage 15, RNA in situ); (embryonic stage 16, RNA in situ); 2 more
- Pdp1: (embryonic stage 15, RNA in situ); (embryonic stage 13, RNA in situ); 2 more
- PEK: (embryonic stage 15, RNA in situ); (embryonic stage 13, RNA in situ); 2 more
- peng: (embryonic stage 14, RNA in situ); (embryonic stage 13, RNA in situ); 2 more
- Pfdn1: (embryonic stage 15, RNA in situ); (embryonic stage 13, RNA in situ); 2 more
- Pfdn5: (embryonic stage 13, RNA in situ); (embryonic stage 14, RNA in situ); 2 more
- Pfk: (embryonic stage 13, RNA in situ); (embryonic stage 16, RNA in situ); 2 more
- Pgi: (embryonic stage 15, RNA in situ); (embryonic stage 14, RNA in situ); 2 more
- Pgk: (embryonic stage 15, RNA in situ); (embryonic stage 14, RNA in situ); 2 more
- Pglym78 (Phosphoglyceromutase 78): (embryonic stage 13, RNA in situ); (embryonic stage 14, RNA in situ); 2 more
- PGS1: (embryonic stage 14, RNA in situ); (embryonic stage 16, RNA in situ); 2 more
- PH4alphaEFB: (embryonic stage 15, RNA in situ); (embryonic stage 14, RNA in situ); 2 more
- Phb1: (embryonic stage 16, RNA in situ); (embryonic stage 13, RNA in situ); 2 more
- Phb2: (embryonic stage 15, RNA in situ); (embryonic stage 13, RNA in situ); 2 more
- PheRS-m: (embryonic stage 15, RNA in situ); (embryonic stage 13, RNA in situ); 3 more
- PIG-B: (embryonic stage 14, RNA in situ); (embryonic stage 13, RNA in situ); 2 more
- pins: (embryonic stage 15, RNA in situ); (embryonic stage 16, RNA in situ); 2 more
- pit: (embryonic stage 13, RNA in situ); (embryonic stage 16, RNA in situ); 2 more
- PNPase: (embryonic stage 16, RNA in situ); (embryonic stage 13, RNA in situ); 2 more
- pnt: (embryonic stage 14, RNA in situ); (embryonic stage 13, RNA in situ); 2 more
- pod1: (embryonic stage 13, RNA in situ); (embryonic stage 15, RNA in situ); 2 more
- Polr1B: (embryonic stage 14, RNA in situ); (embryonic stage 15, RNA in situ); 2 more
- Polr1E (RNA polymerase I subunit E): (embryonic stage 16, RNA in situ); (embryonic stage 13, RNA in situ); 2 more
- Polr2E: (embryonic stage 16, RNA in situ); (embryonic stage 13, RNA in situ); 2 more
- pont: (embryonic stage 14, RNA in situ); (embryonic stage 15, RNA in situ); 2 more
- porin (porin): (embryonic stage 13, RNA in situ); (embryonic stage 14, RNA in situ); 2 more
- Poxm: (embryonic stage 13, RNA in situ); (embryonic stage 14, RNA in situ); 2 more
- Ppa: (embryonic stage 16, RNA in situ); (embryonic stage 13, RNA in situ); 2 more
- PpD3: (embryonic stage 14, RNA in situ); (embryonic stage 16, RNA in situ); 2 more
- PrBP: (embryonic stage 16, RNA in situ); (embryonic stage 14, RNA in situ); 2 more
- Prosalpha4: (embryonic stage 15, RNA in situ); (embryonic stage 14, RNA in situ); 2 more
- Prp16: (embryonic stage 15, RNA in situ); (embryonic stage 14, RNA in situ); 2 more
- Prp40: (embryonic stage 16, RNA in situ); (embryonic stage 13, RNA in situ); 2 more
- Prps: (embryonic stage 15, RNA in situ); (embryonic stage 16, RNA in situ); 2 more
- Prx5: (embryonic stage 14, RNA in situ); (embryonic stage 15, RNA in situ); 2 more
- ps: (embryonic stage 14, RNA in situ); (embryonic stage 15, RNA in situ); 2 more
- pths: (embryonic stage 13, RNA in situ); (embryonic stage 16, RNA in situ); 2 more
- Ptp4E: (embryonic stage 16, RNA in situ); (embryonic stage 15, RNA in situ); 2 more
- pxb: (embryonic stage 16, RNA in situ); (embryonic stage 15, RNA in situ); 2 more
- PyK: (embryonic stage 13, RNA in situ); (embryonic stage 16, RNA in situ); 2 more
- r-l: (embryonic stage 15, RNA in situ); (embryonic stage 14, RNA in situ); 2 more
- Rac2: (embryonic stage 15, RNA in situ); (embryonic stage 13, RNA in situ); 2 more
- ras (raspberry): (embryonic stage 14, RNA in situ); (embryonic stage 15, RNA in situ); 2 more
- Rbf: (embryonic stage 15, RNA in situ); (embryonic stage 13, RNA in situ); 2 more
- Reg-5: (embryonic stage 13, RNA in situ); (embryonic stage 14, RNA in situ); 2 more
- retn: (embryonic stage 16, RNA in situ); (embryonic stage 13, RNA in situ); 2 more
- RFeSP: (embryonic stage 14, RNA in situ); (embryonic stage 16, RNA in situ); 2 more
- Rga: (embryonic stage 16, RNA in situ); (embryonic stage 15, RNA in situ); 2 more
- Rgk1: (embryonic stage 15, RNA in situ); (embryonic stage 16, RNA in situ); 2 more
- rho-7: (embryonic stage 14, RNA in situ); (embryonic stage 13, RNA in situ); 2 more
- RhoGDI: (embryonic stage 14, RNA in situ); (embryonic stage 13, RNA in situ); 2 more
- ringer: (embryonic stage 15, RNA in situ); (embryonic stage 14, RNA in situ); 2 more
- Rip11: (embryonic stage 16, RNA in situ); (embryonic stage 13, RNA in situ); 2 more
- rl: (embryonic stage 15, immunohistochemistry) PMID:20154139
- rngo: (embryonic stage 15, RNA in situ); (embryonic stage 13, RNA in situ); 2 more
- RnpS1: (embryonic stage 13, RNA in situ); (embryonic stage 15, RNA in situ); 2 more
- rols: (embryonic stage 16, RNA in situ); (embryonic stage 13, RNA in situ); 2 more
- Rop: (third instar larval stage, immunohistochemistry) PMID:7917291
- RpL13A: (embryonic stage 13, RNA in situ); (embryonic stage 14, RNA in situ); 2 more
- RpL3: (embryonic stage 14, RNA in situ); (embryonic stage 13, RNA in situ); 3 more
- RpLP0-like: (embryonic stage 13, RNA in situ); (embryonic stage 16, RNA in situ); 2 more
- Rpn11 (Regulatory particle non-ATPase 11): (embryonic stage 15, RNA in situ); (embryonic stage 16, RNA in situ); 2 more
- RpS12: (embryonic stage 14, RNA in situ); (embryonic stage 13, RNA in situ); 2 more
- Rrp5: (embryonic stage 14, RNA in situ); (embryonic stage 13, RNA in situ); 2 more
- Rs1: (embryonic stage 14, RNA in situ); (embryonic stage 16, RNA in situ); 2 more
- rst: (embryonic stage 15, RNA in situ); (embryonic stage 16, RNA in situ); 2 more
- Rtel1: (embryonic stage 16, RNA in situ); (embryonic stage 14, RNA in situ); 2 more
- RyR: (embryonic stage, RNA in situ) PMID:1338312; (embryonic stage 14, RNA in situ); 3 more
- sals: (embryonic stage 13, RNA in situ); (embryonic stage 16, RNA in situ); 2 more
- Sam-S: (embryonic stage 16, RNA in situ); (embryonic stage 13, RNA in situ); 2 more
- Sarm: (embryonic stage 15, RNA in situ); (embryonic stage 16, RNA in situ); 2 more
- Sas10 (Something about silencing 10): (embryonic stage 13, RNA in situ); (embryonic stage 16, RNA in situ); 2 more
- sax: (embryonic stage 15, RNA in situ); (embryonic stage 13, RNA in situ); 2 more
- Scgdelta (Sarcoglycan delta): (embryonic stage, RNA in situ) PMID:15161095
- SclA (Sarcolamban A): (embryonic stage 14, RNA in situ); (embryonic stage 16, RNA in situ); 2 more
- SclB: (embryonic stage 14, RNA in situ); (embryonic stage 16, RNA in situ); 2 more
- scramb2: (embryonic stage 16, RNA in situ); (embryonic stage 15, RNA in situ); 2 more
- sd: (embryonic stage 16, immunohistochemistry) PMID:23389965
- SdhA (Succinate dehydrogenase, subunit A (flavoprotein)): (embryonic stage 15, RNA in situ); (embryonic stage 13, RNA in situ); 2 more
- SdhB: (embryonic stage 13, RNA in situ); (embryonic stage 16, RNA in situ); 2 more
- SdhC: (embryonic stage 14, RNA in situ); (embryonic stage 13, RNA in situ); 2 more
- Sec23: (embryonic stage 15, RNA in situ); (embryonic stage 13, RNA in situ); 2 more
- Seipin: (larval stage, RT-PCR) PMID:21533227
- Septin2: (embryonic stage 13, RNA in situ); (embryonic stage 14, RNA in situ); 2 more
- SERCA: (embryonic stage 13, RNA in situ); (embryonic stage 14, RNA in situ); 2 more
- Sf3b3: (embryonic stage 16, RNA in situ); (embryonic stage 15, RNA in situ); 2 more
- Sf3b6: (embryonic stage 14, RNA in situ); (embryonic stage 16, RNA in situ); 2 more
- sgg: (embryonic stage 16, in situ reporter) PMID:32760087
- Shal: (embryonic stage 16, RNA in situ); (embryonic stage 14, RNA in situ); 2 more
- side: (embryonic stage 14, immunohistochemistry) PMID:19369411
- side-II: (embryonic stage 15, RNA in situ) PMID:28829740
- sim: (embryonic stage, immunohistochemistry) PMID:7873405; (embryonic stage, RNA in situ) PMID:7873405
- sing (singles bar): (embryonic stage 15, RNA in situ); (embryonic stage 13, RNA in situ); 2 more
- Sirt2: (embryonic stage 16, RNA in situ); (embryonic stage 14, RNA in situ); 2 more
- sle: (embryonic stage 16, RNA in situ); (embryonic stage 15, RNA in situ); 2 more
- sli: (larval stage, immunohistochemistry) PMID:18817767
- slim: (embryonic stage 13, RNA in situ); (embryonic stage 16, RNA in situ); 2 more
- SLIRP1: (embryonic stage 13, RNA in situ); (embryonic stage 14, RNA in situ); 2 more
- slmo: (embryonic stage 14, RNA in situ); (embryonic stage 13, RNA in situ); 2 more
- slou: (embryonic stage, immunohistochemistry) PMID:1980118
- sls: (embryonic stage 16, RNA in situ); (first instar larval stage, RNA in situ) PMID:10629221; 3 more
- Smn: (larval stage, immunohistochemistry) PMID:18791638; (third instar larval stage, immunohistochemistry) PMID:18791638
- Sms: (embryonic stage 14, RNA in situ); (embryonic stage 13, RNA in situ); 2 more
- Smyd4-2: (embryonic stage 13, RNA in situ); (embryonic stage 16, RNA in situ); 3 more
- Smyd5: (embryonic stage 13, RNA in situ); (embryonic stage 16, RNA in situ); 2 more
- SmydA-1 (SET and MYND domain containing, arthropod-specific, member 1): (embryonic stage 13, RNA in situ); (embryonic stage 15, RNA in situ); 2 more
- SmydA-2: (embryonic stage 13, RNA in situ); (embryonic stage 16, RNA in situ); 2 more
- snRNP-U1-70K: (embryonic stage 14, RNA in situ); (embryonic stage 16, RNA in situ); 2 more
- Sobp: (embryonic stage 13, RNA in situ); (embryonic stage 16, RNA in situ); 2 more
- sordd1: (embryonic stage 16, RNA in situ); (embryonic stage 14, RNA in situ); 2 more
- spartin: (embryonic stage 14, RNA in situ); (embryonic stage 13, RNA in situ); 2 more
- spidey: (embryonic stage 16, RNA in situ); (embryonic stage 15, RNA in situ); 2 more
- spoon: (embryonic stage 15, RNA in situ); (embryonic stage 14, RNA in situ); 2 more
- sprt: (embryonic stage 13, RNA in situ); (embryonic stage 16, RNA in situ); 2 more
- spz3: (embryonic stage 15, RNA in situ); (embryonic stage 14, RNA in situ); 2 more
- spz5: (embryonic stage, RNA in situ) PMID:19018662
- sqa: (embryonic stage 14, RNA in situ); (embryonic stage 15, RNA in situ); 2 more
- srl: (embryonic stage 13, RNA in situ); (embryonic stage 15, RNA in situ); 2 more
- stac: (embryonic stage 17, in situ reporter) PMID:27323327; (embryonic stage 16, in situ reporter) PMID:27323327
- Stat92E: (embryonic stage 14, RNA in situ); (embryonic stage 16, RNA in situ); 2 more
- stmA: (embryonic stage 13, RNA in situ); (embryonic stage 15, RNA in situ); 2 more
- Strn-Mlck: (embryonic stage 15, northern) PMID:9077439; (embryonic stage 17, northern) PMID:9077439; 1 more
- Su(P): (embryonic stage 14, RNA in situ); (embryonic stage 16, RNA in situ); 2 more
- Su(var)205: (embryonic stage 14, RNA in situ); (embryonic stage 13, RNA in situ); 2 more
- sug: (embryonic stage 16, RNA in situ); (embryonic stage 14, RNA in situ); 2 more
- SuUR: (embryonic stage 15, RNA in situ); (embryonic stage 13, RNA in situ); 2 more
- Swip-1: (embryonic stage 14, RNA in situ); (embryonic stage 15, RNA in situ); 2 more
- Tailor: (embryonic stage 14, RNA in situ); (embryonic stage 16, RNA in situ); 2 more
- tant: (embryonic stage 15, RNA in situ); (embryonic stage 13, RNA in situ); 2 more
- tapas: (embryonic stage 14, RNA in situ); (embryonic stage 13, RNA in situ); 2 more
- Tasp1: (embryonic stage 15, RNA in situ); (embryonic stage 14, RNA in situ); 2 more
- TBC1D23: (embryonic stage 15, RNA in situ); (embryonic stage 13, RNA in situ); 2 more
- Tbce: (third instar larval stage, immunohistochemistry) PMID:19297412; (embryonic stage, immunohistochemistry) PMID:19297412
- TBPH: (embryonic stage 16, RNA in situ); (embryonic stage 14, RNA in situ); 2 more
- Tdg: (embryonic stage 15, RNA in situ); (embryonic stage 16, RNA in situ); 2 more
- TFAM: (embryonic stage 15, RNA in situ); (embryonic stage 13, RNA in situ); 2 more
- Tg: (embryonic stage 14, RNA in situ); (embryonic stage 16, RNA in situ); 2 more
- ThrRS: (embryonic stage 14, RNA in situ); (embryonic stage 13, RNA in situ); 2 more
- Tif-IA: (embryonic stage 15, RNA in situ); (embryonic stage 14, RNA in situ); 2 more
- tko: (embryonic stage 13, RNA in situ); (embryonic stage 15, RNA in situ); 2 more
- Tl: (embryonic stage, in situ reporter) PMID:1505024
- Tm1: (embryonic stage 16, RNA in situ); (embryonic stage 13, RNA in situ); 2 more
- Tm2: (embryonic stage 14, RNA in situ); (embryonic stage 13, RNA in situ); 2 more
- tmod: (embryonic stage 13, RNA in situ); (embryonic stage 16, RNA in situ); 2 more
- tn: (third instar larval stage, RNA in situ) PMID:18069688; (embryonic stage 15, RNA in situ); 4 more
- Tom20: (embryonic stage 15, RNA in situ); (embryonic stage 14, RNA in situ); 2 more
- Tom40: (embryonic stage 16, RNA in situ); (embryonic stage 14, RNA in situ); 2 more
- Tom70: (embryonic stage 15, RNA in situ); (embryonic stage 13, RNA in situ); 2 more
- TP53INP: (embryonic stage 15, RNA in situ); (embryonic stage 14, RNA in situ); 2 more
- Tpi: (embryonic stage 14, RNA in situ); (embryonic stage 13, RNA in situ); 2 more
- TpnC73F: (embryonic stage 15, RNA in situ); (embryonic stage 13, RNA in situ); 2 more
- Tre1: (embryonic stage 14, RNA in situ); (embryonic stage 16, RNA in situ); 2 more
- Treh: (embryonic stage 16, RNA in situ); (embryonic stage 14, RNA in situ); 2 more
- Trl: (embryonic stage 16, RNA in situ); (embryonic stage 13, RNA in situ); 2 more
- Trm1: (embryonic stage 15, RNA in situ); (embryonic stage 16, RNA in situ); 2 more
- Trm7-32: (embryonic stage 16, RNA in situ); (embryonic stage 13, RNA in situ); 2 more
- Trmt6: (embryonic stage 13, RNA in situ); (embryonic stage 15, RNA in situ); 2 more
- trol (terribly reduced optic lobes): (embryonic stage 14, RNA in situ); (embryonic stage 15, RNA in situ); 2 more
- Tsp42Eg (Tetraspanin 42Eg): (embryonic stage 15, RNA in situ); (embryonic stage 13, RNA in situ); 2 more
- Tsp96F: (embryonic stage 13, RNA in situ); (embryonic stage 15, RNA in situ); 2 more
- Ttd14 (TRPL translocation defect 14): (embryonic stage 14, RNA in situ); (embryonic stage 16, RNA in situ); 2 more
- ttm50: (embryonic stage 15, RNA in situ); (embryonic stage 13, RNA in situ); 2 more
- tx: (embryonic stage 13, RNA in situ); (embryonic stage 16, RNA in situ); 2 more
- U3-55K: (embryonic stage 15, RNA in situ); (embryonic stage 13, RNA in situ); 2 more
- Ubqn: (embryonic stage 15, RNA in situ); (embryonic stage 16, RNA in situ); 2 more
- Ubx: (embryonic stage 11, in situ reporter) PMID:1979031
- UGP: (embryonic stage 14, RNA in situ); (embryonic stage 13, RNA in situ); 2 more
- Ugt37D1: (embryonic stage 15, RNA in situ); (embryonic stage 16, RNA in situ); 2 more
- Unc-115a (Uncoordinated 115a): (embryonic stage 16, RNA in situ); (embryonic stage 15, RNA in situ); 2 more
- Unc-115b (Uncoordinated 115b): (embryonic stage 13, RNA in situ); (embryonic stage 14, RNA in situ); 2 more
- und: (embryonic stage 16, RNA in situ); (embryonic stage 14, RNA in situ); 2 more
- up: (embryonic stage 15, RNA in situ); (embryonic stage 13, RNA in situ); 2 more
- Uqcc1: (embryonic stage 15, RNA in situ); (embryonic stage 16, RNA in situ); 2 more
- UQCR-6.4: (embryonic stage 15, RNA in situ); (embryonic stage 16, RNA in situ); 2 more
- UQCR-C1: (embryonic stage 16, RNA in situ); (embryonic stage 14, RNA in situ); 2 more
- UQCR-C2: (embryonic stage 13, RNA in situ); (embryonic stage 16, RNA in situ); 2 more
- Usp47: (embryonic stage 16, RNA in situ); (embryonic stage 15, RNA in situ); 2 more
- ValRS-m: (embryonic stage 13, RNA in situ); (embryonic stage 15, RNA in situ); 2 more
- Vha36-1: (embryonic stage 16, RNA in situ); (embryonic stage 14, RNA in situ); 2 more
- Vha68-2: (embryonic stage 13, RNA in situ); (embryonic stage 15, RNA in situ); 2 more
- VhaAC45: (embryonic stage 16, RNA in situ); (embryonic stage 13, RNA in situ); 2 more
- VhaSFD: (embryonic stage 13, RNA in situ); (embryonic stage 15, RNA in situ); 2 more
- viaf: (embryonic stage 16, RNA in situ); (embryonic stage 13, RNA in situ); 2 more
- vig: (embryonic stage 14, RNA in situ); (embryonic stage 15, RNA in situ); 2 more
- Vinc: (embryonic stage 13, RNA in situ); (embryonic stage 15, RNA in situ); 2 more
- Vrp1: (embryonic stage 15, RNA in situ); (embryonic stage 14, RNA in situ); 2 more
- wcd: (embryonic stage 13, RNA in situ); (embryonic stage 14, RNA in situ); 2 more
- wds: (embryonic stage 13, RNA in situ); (embryonic stage 16, RNA in situ); 2 more
- wgn: (embryonic stage 13, RNA in situ); (embryonic stage 14, RNA in situ); 2 more
- wupA (wings up A): (embryonic stage 16, RNA in situ); (embryonic stage 13, RNA in situ); 2 more
- yuri: (embryonic stage 16, RNA in situ); (embryonic stage 15, RNA in situ); 2 more
- zip (zipper): (embryonic stage 16, RNA in situ); (embryonic stage 14, RNA in situ); 2 more
